Compound: tropicamide
Species: Homo sapiens
Database: DSigDB
Evidence: approved drug, PubChem bioassay activity

Targets (9):
- CYP19A1 (cytochrome P450 family 19 subfamily A member 1): Potency 29.8493 uM
- CHRM1 (cholinergic receptor muscarinic 1): IC50 0.281 uM
- ABCB1 (ATP binding cassette subfamily B member 1)
- CYP2C19 (cytochrome P450 family 2 subfamily C member 19): IC50 1.0 uM
- CHRM4 (cholinergic receptor muscarinic 4): IC50 0.025 uM
- CHRM3 (cholinergic receptor muscarinic 3): IC50 0.142 uM
- CHRM2 (cholinergic receptor muscarinic 2): IC50 0.105 uM
- CHRM5 (cholinergic receptor muscarinic 5): IC50 0.089 uM
- CYP2C9 (cytochrome P450 family 2 subfamily C member 9): IC50 1.0 uM
